# UDP-galactosyltransferase activity

Organism: Bos taurus
Source: Gene Ontology annotations
Aspect: molecular function
Evidence codes: IEA electronic annotation; ISS sequence or structural similarity

Catalysis of the transfer of a galactose group from UDP-galactose to an acceptor molecule.

Genes annotated directly (3):
- B3GALT6 (beta-1,3-galactosyltransferase 6): enables, IEA
- B4GALT4 (beta-1,4-galactosyltransferase 4): enables, IEA
- B4GALT1 (beta-1,4-galactosyltransferase 1): enables, ISS; IEA

Further genes annotated to more specific terms (14):
- A4GALT (alpha 1,4-galactosyltransferase)
- B3GALT1 (beta-1,3-galactosyltransferase 1)
- B4GALT2 (beta-1,4-galactosyltransferase 2)
- B4GALT3 (beta-1,4-galactosyltransferase 3)
- B4GALT5 (beta-1,4-galactosyltransferase 5)
- B4GALT6 (beta-1,4-galactosyltransferase 6)
- C1GALT1 (core 1 synthase, glycoprotein-N-acetylgalactosamine 3-beta-galactosyltransferase 1)
- COLGALT1 (collagen beta(1-O)galactosyltransferase 1)
- COLGALT2 (collagen beta(1-O)galactosyltransferase 2)
- F6QK68
- GGTA1 (glycoprotein alpha-galactosyltransferase 1)
- LALBA (lactalbumin alpha)
- PLOD3 (procollagen-lysine,2-oxoglutarate 5-dioxygenase 3)
- UGT8 (UDP glycosyltransferase 8)

Identifier: GO:0035250
Parent terms: is a UDP-glycosyltransferase activity; is a galactosyltransferase activity
Child terms with annotated genes: beta-N-acetylglucosaminylglycopeptide beta-1,4-galactosyltransferase activity (5); N-acylsphingosine galactosyltransferase activity (1); N-acetyllactosamine synthase activity (4); lactose synthase activity (2); UDP-galactose:glucosylceramide beta-1,4-galactosyltransferase activity (2); N-acetyl-beta-D-glucosaminide beta-(1,3)-galactosyltransferase activity (1); N-acetylgalactosaminide beta-1,3-galactosyltransferase activity (1); xylosylprotein 4-beta-galactosyltransferase activity (1); galactosylxylosylprotein 3-beta-galactosyltransferase activity (1); N-acetyllactosaminide 3-alpha-galactosyltransferase activity (1); procollagen galactosyltransferase activity (3); lactosylceramide 4-alpha-galactosyltransferase activity (1)
